Organism: Homo sapiens
Source: Harmonizome dataset Reactome Pathways 2014
Set type: pathway

Genes (30):
- A2M (alpha-2-macroglobulin)
- ABCA1 (ATP binding cassette subfamily A member 1)
- ABCG1 (ATP binding cassette subfamily G member 1)
- ALB (albumin)
- AMN (amnion associated transmembrane protein)
- APOA1 (apolipoprotein A1)
- APOA2 (apolipoprotein A2)
- APOA4 (apolipoprotein A4)
- APOA5 (apolipoprotein A5)
- APOB (apolipoprotein B)
- APOC2 (apolipoprotein C2)
- APOC3 (apolipoprotein C3)
- APOE (apolipoprotein E)
- APOF (apolipoprotein F)
- BMP1 (bone morphogenetic protein 1)
- CETP (cholesteryl ester transfer protein)
- CUBN (cubilin)
- HSPG2 (heparan sulfate proteoglycan 2)
- LCAT (lecithin-cholesterol acyltransferase)
- LDLR (low density lipoprotein receptor)
- LDLRAP1 (low density lipoprotein receptor adaptor protein 1)
- LIPC (lipase C, hepatic type)
- LPA (lipoprotein(a))
- LPL (lipoprotein lipase)
- MTTP (microsomal triglyceride transfer protein)
- P4HB (prolyl 4-hydroxylase subunit beta)
- PLTP (phospholipid transfer protein)
- SAR1B (secretion associated Ras related GTPase 1B)
- SCARB1 (scavenger receptor class B member 1)
- SDC1 (syndecan 1)

Set: Lipoprotein metabolism
The chemical reactions and pathways involving any conjugated, water-soluble protein in which the nonprotein group consists of a lipid or lipids. (Gene Ontology, GO_0042157)
Link: http://www.reactome.org/PathwayBrowser/#/R-HSA-174824
